RNA strand annealing activity
Bos taurus, Gene Ontology annotations

An activity that facilitates the formation of a complementary double-stranded RNA molecule.

Identifier: GO:0033592
Parent terms: is a single-stranded RNA binding; is a catalytic activity, acting on RNA; is a annealing activity
Aspect: molecular function
Evidence codes: IEA electronic annotation; ISS sequence or structural similarity

Genes annotated directly (1):
- FXR1 (FMR1 autosomal homolog 1): enables, IEA; ISS
